GO term: positive regulation of chromosome segregation
Species: Schizosaccharomyces pombe
Database: Gene Ontology annotations
Description: Any process that activates or increases the frequency, rate or extent of chromosome segregation, the process in which genetic material, in the form of chromosomes, is organized and then physically separated and apportioned to two or more sets.
Identifier: GO:0051984
Synonyms: up regulation of chromosome segregation; up-regulation of chromosome segregation; upregulation of chromosome segregation
Parent terms: is a regulation of chromosome segregation; is a positive regulation of cell cycle process
Regulates: positively regulates chromosome segregation
Child terms with annotated genes: positive regulation of attachment of spindle microtubules to kinetochore (10); positive regulation of mitotic sister chromatid segregation (11)
Aspect: biological process
Evidence codes: IMP mutant phenotype

Genes annotated directly (2):
- dhp1 (5'-3' exoribonuclease Dhp1): involved in, IMP PMID:26889830
- gsk3 (serine/threonine protein kinase Gsk3): involved in, IMP PMID:12773390

Further genes annotated to more specific terms (19):
- clp1 (Cdc14 family protein phosphatase Clp1)
- par1 (serine/threonine protein phosphatase PP2A regulatory subunit B-56 Par1)
- par2 (serine/threonine protein phosphatase PP2A regulatory subunit B-56 Par2)
- ark1 (aurora kinase)
- spc7 (outer kinetochore KNL network protein, KNL-1 family member, blinkin, Spc7)
- cdc13 (G2/M B-type cyclin Cdc13)
- klp5 (kinesin-8 family plus-end directed microtubule motor Klp5)
- pdk1 (serine/threonine protein kinase Ppk21/Pdk1)
- dis2 (type 1 serine/threonine-protein phosphatase catalytic subunit Dis2)
- plo1 (Polo kinase Plo1)
- wee1 (protein kinase Wee1)
- dad1 (DASH complex subunit Dad1)
- klp6 (kinesin-8 family plus-end directed microtubule motor Klp6)
- cdc2 (cyclin-dependent protein kinase Cdk1/Cdc2)
- bub3 (mitotic spindle checkpoint WD repeat protein Bub3)
- dad3 (DASH complex subunit Dad3)
- ubc11 (ubiquitin-conjugating enzyme E2-C Ubc11)
- dnt1 (nucleolar protein Dnt1)
- sid2 (serine/threonine protein kinase (NDR family) Sid2)
